# FOXI2

Organism: Homo sapiens
Source: miEAA, miRTarBase mature

microRNAs (16):
- hsa-miR-1228-3p
- hsa-miR-214-3p
- hsa-miR-329-3p
- hsa-miR-3619-5p
- hsa-miR-362-3p
- hsa-miR-4291
- hsa-miR-4639-3p
- hsa-miR-521
- hsa-miR-6132
- hsa-miR-6510-5p
- hsa-miR-6515-3p
- hsa-miR-6794-3p
- hsa-miR-6836-5p
- hsa-miR-761
- hsa-miR-8485
- hsa-miR-922
